Organism: Mus musculus
Source: miEAA, GO Annotations indirect mature

microRNAs (1):
mmu-miR-758-3p

microRNA set: actin filament debranching (GO:0071846)
